Organism: Macaca mulatta
Source: Gene Ontology annotations
Aspect: biological process
Evidence codes: IEA electronic annotation

Genes annotated directly (2):
- EIF2AK2 (eukaryotic translation initiation factor 2 alpha kinase 2): involved in, IEA
- ACE (angiotensin I converting enzyme): involved in, IEA

Further genes annotated to more specific terms (2):
- THPO (thrombopoietin)
- KAT7 (lysine acetyltransferase 7)

GO term: regulation of hematopoietic stem cell proliferation
Any process that modulates the frequency, rate or extent of hematopoietic stem cell proliferation.
Identifier: GO:1902033
Synonyms: regulation of hemopoietic stem cell proliferation
Parent terms: is a regulation of stem cell proliferation
Regulates: regulates hematopoietic stem cell proliferation
Child terms with annotated genes: positive regulation of hematopoietic stem cell proliferation (2)
